TOM1L2 (Homo sapiens): relations recorded in curated interaction databases

TOM1L2 interacts with AGL (BioGRID) [PMID 26344197]; AHCYL1 (BioGRID) [PMID 22939629]; APP (BioGRID) [PMID 21832049]; AR (BioGRID) [PMID 32814769]; BAG3 (BioGRID) [PMID 23824909]; BAP1 (BioGRID) [PMID 35446349]; CALM1 (BioGRID) [PMID 35271311]; CALM2 (BioGRID) [PMID 35271311]; CALM3 (BioGRID) [PMID 35271311]; CAV1 (BioGRID) [PMID 34079125]; CFTR (IntAct) [PMID 29924966]; CLTC (BioGRID) [PMID 16412388]; CREB1 (BioGRID) [PMID 33961781]; CTBP1 (IntAct) [PMID 31041561]; CUEDC1 (IntAct/BioGRID) [PMID 28514442, 33961781]; DFFA (BioGRID) [PMID 22939629]; DIABLO (BioGRID) [PMID 32877691]; DSTN (BioGRID) [PMID 22939629]; DZIP3 (BioGRID) [PMID 32460013]; ESR1 (IntAct/BioGRID) [PMID 34591612]; ESR2 (BioGRID) [PMID 29509190]; FAM9B (IntAct/BioGRID) [PMID 32296183]; GIPC1 (IntAct/BioGRID) [PMID 29467281]; GJD3 (BioGRID) [PMID 34079125]; IFITM1 (BioGRID) [PMID 34709727].
TOM1L2 interacts with IGBP1 (BioGRID) [PMID 22939629]; KCNJ2 (IntAct) [PMID 32541000]; LAGE3 (BioGRID) [PMID 22939629]; LAMTOR1 (BioGRID) [PMID 34079125]; LAPTM5 (IntAct/BioGRID/HPRD) [PMID 15231748]; LMBR1L (BioGRID) [PMID 31073040]; MAP3K1 (BioGRID) [PMID 25260751]; MAPT (IntAct) [PMID 35063084]; MYO6 (IntAct/DIP/BioGRID) [PMID 23023224, 29467281, 35271311]; NDUFA6 (IntAct/BioGRID) [PMID 28514442, 33961781]; NEDD4 (BioGRID) [PMID 19953087]; OVOL2 (BioGRID) [PMID 35896951]; PRNP (IntAct/BioGRID) [PMID 29791485]; PTPN23 (BioGRID) [PMID 34761192]; RAB5A (BioGRID) [PMID 34079125]; RAB9A (BioGRID) [PMID 34079125]; RCN1 (BioGRID) [PMID 22939629]; RIGI (BioGRID) [PMID 32513696]; RNF11 (IntAct/BioGRID/HPRD) [PMID 15231748]; S100A4 (BioGRID) [PMID 22939629]; S100A6 (BioGRID) [PMID 22939629]; SERPINH1 (BioGRID) [PMID 22939629]; SIN3A (BioGRID) [PMID 22939629]; SMURF1 (BioGRID) [PMID 20804422]; SRXN1 (BioGRID) [PMID 22939629].
TOM1L2 interacts with SULT1A1 (BioGRID) [PMID 22939629]; SZRD1 (IntAct/BioGRID) [PMID 28514442, 33961781]; TOLLIP (IntAct/BioGRID) [PMID 16412388, 20936779, 32296183, 32311122, 33961781, 35271311]; TOM1 (DIP) [PMID 23023224]; TRIM67 (BioGRID) [PMID 36215168]; UBA1 (IntAct) [PMID 25260751]; UBA2 (BioGRID) [PMID 22939629]; UBC (BioGRID) [PMID 23314748, 28190767, 31699778]; UBE2N (IntAct) [PMID 25260751]; UBE2V1 (IntAct) [PMID 25260751]; UBQLN2 (BioGRID) [PMID 33277362]; WBP2 (BioGRID) [PMID 27578003]; WWP2 (BioGRID) [PMID 35331737]; XPO1 (BioGRID) [PMID 26673895].